HOXA-AS2
Homo sapiens, miEAA, NPInter mature

microRNAs (4):
hsa-miR-3167, hsa-miR-520c-3p, hsa-miR-876-5p, hsa-miR-331-3p
